GO term: meiotic spindle checkpoint signaling
Species: Aspergillus nidulans FGSC A4
Database: Gene Ontology annotations
Description: A signal transduction process that contributes to a cell cycle checkpoint that delays the metaphase/anaphase transition of a meiotic nuclear division until the spindle is correctly assembled and that the chromosomes are attached to the spindle.
Identifier: GO:0044779
Synonyms: intracellular signal transduction involved in meiotic spindle checkpoint; intracellular signal transduction pathway involved in meiotic spindle checkpoint; intracellular signaling cascade involved in meiotic spindle checkpoint; intracellular signaling pathway involved in meiotic spindle checkpoint; meiotic spindle checkpoint
Parent terms: is a spindle checkpoint signaling; is a meiotic cell cycle checkpoint signaling; is a negative regulation of metaphase/anaphase transition of meiotic cell cycle
Child terms with annotated genes: meiotic spindle assembly checkpoint signaling (3)
Aspect: biological process
Evidence codes: IEA electronic annotation

Genes annotated directly (1):
- ANIA_05815 (aurora family serine/threonine-protein kinase): involved in, IEA

Further genes annotated to more specific terms (2):
ANIA_02511 ANIA_02927
